# myeloid cell development

Organism: Bos taurus
Source: Gene Ontology annotations
Aspect: biological process
Evidence codes: IEA electronic annotation

The process whose specific outcome is the progression of a myeloid cell over time, from its formation to the mature structure.

Genes annotated directly (1):
- SH2B3 (SH2B adaptor protein 3): involved in, IEA

Further genes annotated to more specific terms (29):
DMTN, SMIM1, ABCB10, LYAR, G6PD, HBB, NCKAP1L, NEMP1, HEATR3, E1B863, HBZ, THPO, BCL6, MED1, GATA1, HBA, KIT, BAP1, HBM, LOC107131172, HBG, VPS33B, PLEK2, NRROS, HBE2,
HBE4, PIP4K2A, HBE1, E1BAP8

Identifier: GO:0061515
Parent terms: is a hemopoiesis; part of myeloid cell differentiation
Child terms with annotated genes: microglia development (1); megakaryocyte development (7); erythrocyte development (24)
